# DOXORUBICIN LIPOSOME

Organism: Homo sapiens
Source: DGIdb

Targets (4):
- BRAF (B-Raf proto-oncogene, serine/threonine kinase): JAX-CKB
- PIK3CA (phosphatidylinositol-4,5-bisphosphate 3-kinase catalytic subunit alpha): JAX-CKB
- TP53 (tumor protein p53): JAX-CKB
- CD274 (CD274 molecule): JAX-CKB
